exogenous protein binding (GO:0140272)
Homo sapiens, miEAA, GO Annotations indirect mature

microRNAs (1):
hsa-miR-492
